Organism: Mus musculus (genes given as human orthologs)
Source: Harmonizome dataset Allen Brain Atlas Adult Mouse Brain Tissue Gene Expression Profiles
Set type: tissue
Association: gene-tissue associations by differential expression of gene across tissues
Measurement: gene expression by in situ hybridization

High expression (145):
CCDC175, SAP30BP, PHETA2, OR7C2, PSTPIP2, BMPER, SCIN, CTRC, WRN, OMD, TPGS2, OR6A2, OR1J1, CETN1, PNLIPRP2, TPRG1, CAMK1D, NUP35, OXNAD1, SOCS6, GPX1, CEND1, ZFAT, KHDC4, EXTL3,
PEAK1, MAGEB18, PPARD, FIGN, GJC1, PGM5, TIPRL, SURF6, TNNT1, IRF6, CECR2, LANCL3, TM7SF3, IRF2, ABHD16B, RABGAP1L, GZMA, SERPINB2, LRRC38, LRRD1, ARHGEF26, IAH1, HMCES, TEX12, MANEA,
SPZ1, HCRT, THEMIS, SRA1, WDR5, FHDC1, ANKMY1, TRIM33, PCDHA1, SLC45A1, CASP16P, TAGAP, MTUS2, BRI3BP, VEGFC, HR, EFCC1, ABHD12B, GLP2R, NEK1, VANGL1, SPATA4, EIF4G1, MCAT, TP73,
OSR2, TMEM116, ACKR3, VCL, VSIG8, SQSTM1, DNAH10, TRIM65, F2R, LEF1, POLR2G, EML3, TELO2, SAMD5, PKP2, SLC23A1, GLRX2, C3orf18, TAF7L, GBE1, ERO1B, BRF2, DLAT, ERCC3, MYCL,
PLCH1, RAB37, GABBR2, WFDC5, RAMP3, TRMT10C, IGFALS, EVA1B, AK4, TAS2R4, NUP37, SECISBP2L, CHCHD5, KLK8, CKAP4, ADARB2, OGFRL1, RBP2, MEIOB, SLC16A8, RRP9, IL17RE, SPTLC2, IQCH, BORCS5,
CPA3, ADAMTS19, ADORA1, NDUFB7, TCN2, RAP1B, LNX1, COX7A2, LAMP2, SH3D19, ACSL4, NCEH1, AP1S3, TMPRSS3, PMCH, REPS2, CFAP70, CSRP1, ZNF616, PIN4

Low expression (145):
TATDN3, ZFP82, PPP1R3B, PKD1L3, OR10S1, SLC6A14, KRT32, LEO1, SHROOM1, NUDCD2, MYO15A, SLC25A24, TNFSF18, CIMAP1C, DIPK2A, PLSCR1, C1orf52, SUSD3, SLC9B1, SOX5, KDM2B, DDIT4L, CLEC4A, KBTBD12, PUDP,
FTCD, SLC22A1, PRKAG3, PLA2G4A, CXCR2, DPPA4, GCNT2, DUOXA2, RRAS, MRGPRX2, INHBE, UBE2L6, MYO1A, SNX4, MCEMP1, TMEM181, PARP9, RUBCNL, GTF2A2, TMEM117, SLC22A2, LRRC14B, RNF213, B3GALT4, OR4D5,
FASTKD5, KDM8, C2CD4A, GSTA3, MMP19, GRM2, PATL1, PCDHB5, HCRTR2, STMND1, WDR27, HSD3B1, RAB32, GP9, CASP14, TMPRSS11F, GPC2, TNFRSF11B, CLN3, FNDC11, CHIA, RBM4B, FAM124B, TAS2R46, EXD1,
PJVK, AVPR2, STKLD1, CDKN1A, SLC5A2, AFM, EPGN, ASB5, ERICH1, ELF3, KLK3, ADAM33, LAIR1, MEIG1, MED9, CYTIP, CD96, SH2D1A, SLC22A12, ING5, ZNF595, FAM169A, TNNI3, SLA, KRT75,
PTPRU, SOCS3, LAMA3, GIPC2, FOXS1, TMBIM4, SEMA4C, AXDND1, P2RX2, HOXB3, OR13J1, RPL12, COX16, MYO3A, F10, FBXO24, MKRN2OS, PSAPL1, DET1, HUNK, GATC, ZNF182, CABYR, TTC24, TAS2R1,
ERAS, BCL6, LYZL4, MOGAT1, SLC60A2, SPX, CLEC1A, STK40, SFRP4, PSMG2, APCS, IL22RA1, CTSE, GLOD5, KCNQ4, TLR7, RAB29, FERMT3, ACSM4, ABCC9

Gene set: mantle zone of p3ZL
